nuclear receptor-mediated corticosteroid signaling pathway
Xenopus laevis, Gene Ontology annotations

A nuclear receptor-mediated signaling pathway initiated by a corticosteroid binding to an intracellular receptor of the nuclear receptor protein family, and ending with regulation of a downstream cellular process, e.g. transcription.

Identifier: GO:0031958
Synonyms: intracellular corticosteroid receptor signaling pathway
Parent terms: is a nuclear receptor-mediated steroid hormone signaling pathway
Child terms with annotated genes: nuclear receptor-mediated glucocorticoid signaling pathway (2)
Aspect: biological process
Evidence codes: IEA electronic annotation

Genes annotated directly (2):
- nr3c1.L (nuclear receptor subfamily 3 group C member 1 L homeolog): acts upstream of or within, IEA
- nr3c1.S (nuclear receptor subfamily 3 group C member 1 S homeolog): acts upstream of or within, IEA
